Organism: Homo sapiens
Source: Harmonizome dataset HPA Cell Line Gene Expression Profiles
Set type: cell line
Association: gene-cell line associations by differential expression of gene across cell lines
Measurement: gene expression by RNA-seq

High expression (1311):
FGF18, RRAGB, GLS, CP, NOMO3, NOMO1, NOMO2, TMLHE, PLVAP, TMED1, FAM107A, PELO, HYOU1, PCYT1A, CLDN11, ANAPC13, SLC9A6, ACVRL1, LMAN2L, PAX8, CRIPT, TTC9C, SLC24A1, LAMP3, SLCO2A1,
TMEM44, COQ7, HSPG2, ERLIN2, SLC34A2, YPEL2, SIRT5, WFIKKN1, FAM3A, BTBD8, PTTG1IP, CFP, CILP, TMEM185A, PIGF, RIPK2, STX18, RIT1, RAPGEF3, RELT, RNF7, CD99L2, DNAJB6, FNDC3B, SLC26A2,
PGRMC2, KGD4, OCRL, PTPRB, SLC25A14, IGIP, MMGT1, RPL26L1, DPP3, ZC3H7B, MPPE1, THAP8, ZSCAN31, GDPD5, SLC48A1, SHISA9, JRKL, UBL4A, GJC2, LCTL, NCK1, C1QTNF12, PCDHA10, ZSWIM3, HYAL2,
SUFU, HSPA12B, TMEM187, LDLRAD2, SLPI, BKGD, LYRM1, CLDN16, ROBO4, RBM7, SLC3A1, VPS35L, ABCD1, CDH5, CLEC16A, GCNT2, WNT11, ATP11C, EIF4A2, PEX12, TIE1, HDAC7, AMY2B, DEGS1, WDR53,
VMA21, PDPN, FURIN, LEMD2, EPHX3, FSCN2, EBI3, TMEM234, MAN1B1, TTC1, NEDD9, IL4I1, AMY1C, AMY2A, PCTP, APOL1, IFI27, TGFBR2, CHST7, RASL12, IL1A, CDIPT, PIGR, MAPK9, ABCA4,
UBXN7, CHPF2, FYTTD1, OCEL1, LRCH3, CEP126, DNASE1L1, CHPF, ENOX2, ZNF280C, EDN1, OSCAR, LMLN, B4GALT7, ATP6AP1, SKIL, ACAP2, NLRX1, DHH, TBCEL, BLOC1S5, CETN2, VNN1, LIMS3, MAML2,
FABP3, IFI6, FLYWCH1, B3GNT1, RBKS, SMAD7, CLDN1, KNOP1, ABCC1, LAMC3, PLXND1, PCDHB11, COL18A1, ANKRD1, C1orf122, C3, MTERF3, JMY, PCDHGA3, RBMX2, SLC38A2, GOLIM4, H3C6, PNPO, EOLA2,
TMEM130, BTN2A1, SMIM13, PCDHGA9, SLC51A, MAP7D3, AMY1B, CUL7, ANKRD33B, NOG, AQP1, ATPSCKMT, GDA, TACR1, MCFD2, SPOP, ZNF486, PCDHB17P, CXCL1, NNMT, ATP6V1A, PDP1, ZNF185, MMRN2, LCN2,
GPR4, PCDHGB6, CCDC81, BRME1, SLC10A3, TSPAN2, UBXN4, SSC4D, BFAR, CCDC50, DNAJC14, FILIP1, TBCE, SPP1, ECE1, ACYP2, AMY1A, CRYGS, CXCL5, PDZK1IP1, ZDHHC9, RPP40, MMP9, SENP8, CXCL8,
SAV1, CRLF1, SULT1A2, TRIM8, SPAG4, CRELD1, PCDHB3, TRIM23, TMEM127, STOML1, HEXIM1, IKBKG, SPRY3, GPX3, STX12, TNFSF13, SELENOT, GZMM, SMG8, SYCE2, EVI5, CAPZA2, RUSF1, UBFD1, SLC35E1,
RAB43, PHACTR2, TTC23, XIAP, TLL2, PTPRJ, PSMC1, ASRGL1, TMEM161A, FUNDC2, NCSTN, BBX, EOLA1, HGD, KCNK3, UTP14A, ZDHHC24, BIRC2, MSANTD4, SGPP2, POP4, PTGIS, ANXA4, RMDN3, FAM174A,
TRPT1, MKS1, CEP20, ZNF75D, CFB, B9D2, STEEP1, TGM3, PDE6A, UGT2B7, HS6ST1, MBOAT4, ARHGEF37, SMC1B, INTS3, USHBP1, LEFTY1, SERPING1, ZBED2, TMED7, APOL2, CCDC102A, NUDT9, MMP7, ITGB3,
CERT1, GALNT11, PI3, NXPE3, FAM135A, CCDC127, PIN4, ZNF319, B4GALT5, LPP, ZCWPW1, BMPR2, NCOA7, MYRF, DLG1, ADAMTSL3, ZC3H10, VMA22, LIMS4, CD34, DTWD2, CD40, BCAP31, NHSL2, CX3CL1,
CEP19, RAP2C, XYLT2, HTATSF1, TGM2, AP4M1, TM2D1, HOXB4, BTN3A3, FAT2, GTF2H5, HSFX2, MTMR10, NR2F6, VWF, BORCS8, SKP1, TNFRSF11B, LIMS1, OGFRL1, PRKCI, DNAJB13, BET1, C2CD4A, SSR1,
KRABD5, MSLN, PHOSPHO1, ZC3H12A, SPAG7, RHOBTB3, NCBP2, TFPI2, IL13RA1, SMIM15, GPRC5B, NDFIP1, FMO4, METTL1, GDF1, PRR19, KDM4D, TMEM35B, IL33, NSMCE1, NDUFAF1, PURA, GRIN3B, TM4SF18, SULT1A1,
ZNF512B, DCUN1D1, TMEM92, ARL2BP, CFAP74, ENTREP2, RAD54B, MIGA1, FAM167B, TAGLN, ZNF843, HHIPL1, APLP2, ZBTB46, DOCK6, ZDHHC16, TNNC1, HMGCL, CLSTN1, SLC51B, HIKESHI, WFDC2, DEXI, GDE1, ADRA2B,
IL1RAP, PML, ATP2B2, POFUT2, POMGNT1, GCNT3, TPRA1, BRF2, DYNC2LI1, PCDHGB4, TMEM42, PARN, PLOD1, RYR2, PPP4R3B, CASP4, PSMD3, BCL2L15, SHE, POLD4, PEX7, EHHADH, BRD9, WWTR1, TMEM256-PLSCR3,
BABAM2, GNAT2, TNS2, MRPL33, VPS41, WRNIP1, COL4A1, SPAG1, VPS8, PHLDB1, TMEM59L, GANAB, PAK2, S100A1, ZXDA, EGF, PDIA3, LCMT2, PGAP3, PSMD2, GPR75-ASB3, NQO2, TNIP1, MRAS, EXOC2,
LETM2, SULT1A3, CDH6, IL2RB, TMEM37, SLC20A2, PEX11G, RAI2, ZNF322, SETD9, TES, MAGED2, SNAPIN, YPEL3, MYLK4, MAGEH1, S100A9, NR2C2AP, CPAMD8, RNF168, SULT1A4, FAM186A, C5orf15, PDIA4, ZNF449,
RBM42, EGFL7, UBE4A, H2BC5, PCDHB8, NOXA1, MMEL1, INSYN2B, OAF, ARPC5, DUSP19, CFI, INSIG2, ROM1, SAA1, NDRG4, KLHL20, WIZ, PROM1, ADAMTS15, PCDH12, CRIPAK, NDUFA7, EFNB1, PPP1R3G,
ARSB, SENP5, STK16, HSFX1, DES, CYP2C18, KIAA0319L, STING1, GBP2, XRRA1, SPIN2A, VEGFD, SHROOM3, RBMS2, ING1, FABP6, FAM20A, LYPLAL1, MAT2B, KLHL26, AGTRAP, SMAD6, FAM8A1, OSGIN2, RHEB,
CCN2, EXTL3, ADSS1, TM2D2, SUSD2, DYNC1I1, PADI1, PDE7B, FLNA, PEX2, PCDHB13, PDLIM7, IGFBP7, SDS, ABCF3, ID4, PIGZ, ENAH, PCDHGA7, DNLZ, NCCRP1, ANKRD42, HAGH, RNF214, PNPLA6,
EPHX4, DVL3, TMEM267, ATP9B, PCDHB6, CTSE, COL4A2, NWD1, LPCAT1, ARCN1, QPRT, CUL5, C12orf75, TNFRSF8, PCDHGB1, GLMP, ITM2C, DENND11, SZRD1, ST6GALNAC1, LRRC46, DTNBP1, GFRA1, PDGFB, ALKBH6,
TMOD1, RNASET2, PIK3CA, MAGT1, CGNL1, GARRE1, DCDC2, ADAP2, AFAP1L2, C19orf44, FLYWCH2, PHF6, ZFPL1, PAFAH1B2, COPB2, FBLIM1, CFAP126, SNAI1, UBE2Z, KCND3, POLK, SLC12A7, MFAP5, PLLP, CYP4F11,
ERCC4, ADGRF5, LAGE3, FCHO2, SLC7A7, PTX3, C11orf65, IFT46, DUSP23, ACOT8, FAM43A, HOGA1, MSX1, TPK1, TAFAZZIN, RNASEL, SUSD5, STARD3, MRPS14, NPEPL1, EIF5A2, MEGF8, CYGB, KEAP1, ATP6V0E1,
PCDHB10, PIGX, SYS1, SCN1B, RIPOR1, MGAT2, NLN, ZNF22-AS1, DHX29, HPN, TCEAL9, F8A3, PDXDC1, DCTN6, PCDHA6, DIPK1B, STX6, GCLM, FEZ2, NUAK1, TINAGL1, PREPL, ANGPTL4, ZDHHC5, MOCS2,
IL15RA, C2orf76, SNAPC1, ADCY9, LOXL4, TVP23C-CDRT4, MED19, F8A2, PGM2L1, SGTB, HEXIM2, REST, TLCD5, MR1, ZNF181, PRRC1, ISY1-RAB43, RYK, PRRG1, C16orf46, SPECC1, AADAC, UGT1A6, PARP14, CWF19L2,
HLA-C, MATN1, FBXL4, TRNP1, NABP1, NFE2L1, SERINC3, IL20RB, SOD2, MAB21L3, JPH3, SGK2, AASDHPPT, LINC01547, ZNF585A, EMC6, DGLUCY, PRPF6, SPNS1, CLDN10, EVA1B, RNF145, F2, ATP13A3, FPGT,
SULF2, ZNF558, UGT1A4, RIGI, TMEM164, RANBP9, EPDR1, ADGRL3, SYNPO, DRC12, YIPF2, CFAP36, PEDS1, THBD, ZBED8, BAG2, KIAA0825, GLG1, OBSCN, CCDC32, REX1BD, FBXL20, TXNIP, ZNF771, SLCO4A1,
PDIA5, FRMD8, SYT5, SLC35F5, SLC39A10, SLC41A3, MECP2, CLIC5, B3GAT3, HKDC1, GLIPR1L2, SLC66A1, LRP5, LINC01554, LSG1, PPP1R2, SCARF1, ARHGAP29, DCBLD2, IRAK1, RNF144B, IL1R2, RASAL2, TMEM151A, SPATA20,
TAF7, SRMS, RWDD3, DBR1, RUNDC3A, FNDC1, MBTPS1, FAM234A, SLC30A7, APPBP2, ERLN, C1orf50, CHIC2, ZSWIM1, PDE2A, TCN2, MYO15A, GBP5, SLC30A5, TBCCD1, LRRC24, OTULIN, RASGRF2, TGFB2, USP51,
CDRT15P3, EMC1, TAMALIN, IL6, AGFG2, SHH, DHX40, FBXL9P, TMEM14C, CTF1, RSAD1, PCDHGA11, C1orf53, CWC15, TIGD6, TCIM, LRRC7, BCKDK, JAZF1, NCEH1, TDO2, RHPN2, SNX29, DYRK1B, ZPR1,
TSPAN17, RHOBTB1, NFKBIZ, HNF1A, IQCK, PTCD2, DYSF, MPZL2, RAMP2, NRCAM, MMP24, PLEKHA3, TIRAP, F8A1, SOX18, ID1, NSDHL, ATP13A2, AGRN, NATD1, SLU7, ASB9, SHROOM4, RELA, MARCHF2,
LYRM9, TOR4A, CATSPER1, RAB21, PTK2, S100A13, VIL1, LYNX1, LAMC2, FMR1, TMEM139, CHMP1B, FBXO2, MUL1, MAN1A2, GRPR, RABEP2, TMEM18, SEMA3F, CDC42EP2, GEMIN8, KANK3, DCUN1D3, MTMR11, OPHN1,
MUC1, POU5F1B, ESYT3, LRFN3, BGN, CHM, SLC35B1, IFI44L, MECOM, MADCAM1, SYT2, KIAA1191, ARHGEF18, PLS3, LCN12, SLC33A1, PCDHGA10, ITGAX, TRIP10, KCTD1, SEZ6L2, LTBP2, DEMA1, TRADD, HERPUD2,
ARAP3, SPATA31H1, PRCP, PSMD14, CREBRF, BANP, PECR, ZNF622, FSBP, CASTOR3P, RIOK2, TMT1B, ANKMY2, SAA2, RNF215, SLC9A4, CEBPB, ATF6, PBXIP1, BCAR1, ULBP2, SEPTIN4, HTRA3, RSPRY1, ITGB8,
RTL8C, MARCHF10, EMX2, POP1, UNKL, TUFT1, EDEM2, YEATS2, CDK7, CPLANE2, RBM41, CAVIN2, IL3RA, ANKRD9, TBL1XR1, MLLT11, SLC39A1, FOLR1, CRIM1, PABIR3, AIFM1, ROBO3, KLHL24, PCDHB12, DDIAS,
ARK2N, CCNE1, MTG2, RTL8B, SLC35H1, AKAP19, MRPS23, CCNQ, RIPK1, PJA2, NMD3, GPC4, SLC13A3, HOXB3, KCTD21, PDCL3, HOXB7, CPD, PTH1R, DOK4, CAPS2, TMC7, SLC52A2, DNAJB11, SDF2,
POLR2K, TOM1L2, DNAJC22, TMIE, TMEM121, SOSTDC1, PAWR, STC1, KCTD14, NAA10, PEX10, EPB41L4A, ISG15, XKR9, FNDC11, BMP4, REXO2, ITFG1, RGS9, POC5, JKAMP, MRO, SLC25A42, VMP1, ADI1,
PLD1, FBXL12, TMEM182, FBXL15, MYL11, DYNLT4, DYRK2, EDN2, C2CD2L, ACTRT3, PHLDB3, PPP4R1L, PLEKHG4, NBR1, CHGA, EFNA4, GIPC1, PADI3, ITGAV, PANX2, CYP1A1, DCHS1, RAET1L, HIVEP1, PDE6B,
TMEM223, ERLEC1, CNPY4, PRICKLE1, CSF1, FZD6, MAP2K1, NSUN3, UNC5CL, RRAD, BPNT2, ARMC5, TBCK, TRMT2B, LRRN4, SERPINA5, TRIM38, ZNF275, GCA, CPPED1, C1QL4, SPRY1, SCAND3, HNF1B, STK17A,
PDCD6, ALG3, PCDHB7, EREG, ATP9A, COX11, ALKAL2, PCDHGA6, PTGDS, SNX2, MOSPD1, FAM229B, C5orf22, NMT1, MXD4, CCDC24, RASAL1, SRD5A1, TMEM109, SEC16B, CIAO1, CD6, MAP3K11, MARF1, PIR,
CCDC134, TSPAN1, PALMD, CSNK1A1L, KLF5, MACROD2, SCAND1, DDX49, H2AC8, PLSCR4, ZRSR2, TSPAN15, MMP11, CLDN2, TRAPPC4, SLC35B3, P4HA3, SARAF, TRMT1L, ICAM1, ARHGEF28, MPV17L2, SEMA4B, PCDHB4, EDA,
MALL, NMNAT2, NAP1L2, ATP5MGL, FAAP24, APC, ERG, CALCRL, SMUG1, SLC38A4, AP1S2, MNX1, RNF115, LMTK2, GPR17, TUBA8, PSMG4, DRAXIN, SHC2, MAP3K2, CDKAL1, HEBP2, CYP39A1, FAM131A, DNAJC4,
LDLR, PKHD1, ELOA, MTMR1, LIPG, GOLM2, MOV10L1, VTCN1, ROPN1L, EVI5L, SNHG28, LAPTM4B, MYOM3, BIRC3, EXT1, RAB11B, MAP1S, PAXIP1-AS2, BABAM1, PAK1IP1, STK31, ZNF395, KLK10, TMEM178A, C18orf32,
MRS2, PUS3, PTPN1, P2RY6, HOXB8, SERPINB1, JSRP1, CCNDBP1, NPC1L1, B4GALNT1, CTAGE1, LMBRD1, CRPPA, EHD4, RNF14, ERBB4, SBSPON, IGDCC4, PRCD, FDX1, TMEM134, GPN2, SERINC1, GPAT2, ACOT13,
TMPRSS5, FARS2, S100A2, CXCL2, CXCL14, MISO1, HLA-DMB, ANKRD40, PEF1, KRT78, RGS5, MED29, CNNM3, NXN, ITGB2, ZNF467, ANKH, PCDHB2, B3GNT3, LMNTD2, TNFRSF10A, DYNC1I2, SLC45A4, BRCC3, TM9SF4,
GABRR2, ZNFX1, GFM2, SPDL1, BSDC1, TMEM169, PXDN, RHBDD3, BCO1, ZMAT2, CHST14, WFDC3, SACK1C, REEP5, HSD17B2, CIMAP1D, SLFNL1, CCDC85B, MRE11, TBC1D19, MFSD8, ATF1, POU5F1, COL14A1, THRA,
GCC2, SLFN12, BORCS6, JPH2, CFTR, IDUA, ANXA3, GPX8, TSPAN31, PARP10, PCDHAC1, BMP6, PDZD2, LRRC17, ADRA1B, RDX, HES4, FGFRL1, SLC35A3, FADD, MPZL1, TBX19, CRYAB, ZCRB1, CWC27,
CDH18, GJD3, VMAC, CLMB, ANKRD24, HDAC8, SEC14L1, ADAMTS4, SERPINE1, PCDHB15, FAM114A2, GABRP, PTS, DISC1, DDA1, TOM1, WNT10A, ZBTB44, LRIG3, LIMS2, DPYD, GOLPH3L, UNC50, IFNGR1, PCYOX1L,
SHROOM1, GIN1, RARRES2, PRSS16, KCND1, NPIPA8, KLHL27, TNFAIP2, FAM241B, ITGA3, HECW1, MSH4, CLIC4, TM4SF4, COL8A2, SDC3, ITIH5, CASP9, PPIC, CARD6, BNIP3, SACK1A, SHISA3, PABIR2, USP28,
CREB3L4, GFOD1, HOXA5, PGAM4, ZNRD2, PLEKHG5, RIBC1, KATNIP, SEM1, ZNF517, GAB2, PSKH1, RENBP, ACTR3, KAZN, TATDN1, PDK2, JAG1, PHYKPL, RPH3AL, KDM1B, APBB3, ZNF641, SELL, RAB6C,
COA4, EFHD2, TGFBR3L, INTS5, ABLIM1, CDC50A, SULT1C2, SLC12A5, ALS2CL, C8orf82, PCDHGA8

Low expression (827):
SPPL3, AVL9, ZNF787, NBAS, NEK9, AARSD1, TRIM4, GIGYF2, POM121C, GAPDH, CATSPERQ, ANKMY1, CENPU, POM121, PUM2, BAZ1B, EIF4H, CEP83, BCL7B, GNB3, TMEM60, CHD4, PASK, CSPP1, DDX42,
MTERF4, ILKAP, RFC2, MED4, ARMC1, RSBN1L, GATB, HJURP, NEK4, DENND6A, HNRNPK, RPL29, PBRM1, DDX5, PCBP1, ATF4, LSM5, P2RX5-TAX1BP3, BRCA1, DCP1A, COPS5, RBM3, THRAP3, MDH1, HNRNPR,
CCDC66, GNL3, STIMATE-MUSTN1, GTF2I, RTTN, USP16, PHTF2, MDH2, FBXW7, MND1, POC1B, RLIG1, NECAP1, TRAPPC11, NAF1, CENPO, DNAJC27, ATP2B1, PDE12, LRRD1, MAGOHB, FANCF, YTHDF3, CDCA3, NF1,
TRIP4, DTYMK, RBM10, LPIN1, PPID, EWSR1, H2AZ1, CEP95, TDRD3, FARP2, TASOR, SCLY, RAD54L2, NCAPH2, VCPIP1, ATG4B, ZNF236, MADD, C4orf46, PPP1R7, NUP155, TXNL4A, DOT1L, FOXM1, ING5,
PINX1, UPF3A, HNRNPH1, PUM3, GGA3, GTPBP4, ARFIP1, NDUFA12, LEAP2, MED6, PIGA, RPS13, KPNA2, YWHAG, POC1A, INTS6, ABCE1, CKAP2, METTL2B, NUP98, GVQW1, CKAP5, MLF2, LPCAT3, MTCH2,
KDM5A, HMGB2, UBA3, RPS11, SMIM3, TIMM13, DENND1A, ZNF407, PPP3R1, ARID1B, CDKN2AIP, ERH, GRIPAP1, ALKBH1, FKBP4, STIMATE, DIAPH3, RPL27, MAP3K1, NOP2, SRSF5, PPP1R12B, UPF2, PTRHD1, RPL11,
GPSM2, LRRCC1, BUD23, GAPVD1, CTDP1, TRAPPC10, KPNA3, MYO19, CDK5RAP2, HIRA, PHF8, ASB14, TROAP, PCNA, MSS51, NDUFA9, PDE7A, PHB2, RPL38, EXOSC9, CEMP1, TBL2, RPSA2, MROH8, UBE2R2,
CDK13, THOC1, NCAPD2, SETD5, UBAP2, PAXBP1, SON, RAD1, MYSM1, PABPN1, C2CD5, GTSE1, SUPT16H, SPCS1, ING2, RPL18, ADIPOR2, RICTOR, CSNK1G1, DCUN1D2, ZC3H11A, DGKD, DONSON, MCPH1, METTL25,
SLC25A26, NUP188, AGPAT5, PSMD6, TIMM17A, NCOA2, MDM4, TNPO3, DNAAF10, MRPL42, LIN52, PCNT, RAD51AP1, EIF4ENIF1, LARP4B, COPS9, FKBP6, FBXO41, CNOT10, LINC01560, FTSJ3, TSC1, BAP1, PIGW, CEP128,
SF3B6, NISCH, IARS1, NEK2, TTC31, TRIM28, RBBP8, RBFA, MCEE, URM1, HDLBP, CHD1L, EIF3L, TRDMT1, MAD1L1, EEF2, TUBGCP3, RPS23, ATXN7, FDXR, RBM28, SRP68, RRP9, TTC32, NDUFA10,
INTS7, IMPDH2, ACTR8, PHKA2, THAP4, ATP5F1A, HUWE1, HNRNPC, CTRL, SCAF4, RCBTB1, PPP3CB, NCAPG, DAZAP1, CAPN10, TIMM21, UXT, TMEM101, CCDC146, POLA1, XYLB, EIF4E2, C5, UBE2T, CYCS,
MTFR1, DLEU2L, CNOT3, ATP5PF, ALAS1, NT5DC3, RWDD4, CBR4, PHF7, CCDC59, THOP1, HDAC4, EIF3A, TRMT10A, HSD17B10, NUP50, RPL28, DTNB, YWHAH, WWC3, UGGT1, MTHFD1, RPL7A, RRS1, RPA3,
RPL23, THOC7, LINS1, NUP85, RPL37, SERPINE3, RIC1, TMA16, SPC25, AUP1, DNAJC9, STRIP2, SLC25A3, TPI1, PSMC3, ERC1, PCLAF, TPP2, WDFY2, QARS, CCNH, SMARCD2, NEIL3, CLEC2D, TXLNA,
SETX, HRAS, SAP25, PSIP1, UBE2O, RCC1L, REXO1, SNRPD3, SMC3, ACSL1, KLRG1, ZNF384, CCT7, SNAPC3, ATP5PO, ACIN1, SRSF2, BUB3, UBA52, CCNA2, GGH, RRM1, TPRKB, NEK1, COX7C,
SRR, ATP5PD, SETDB2, RPL34, STK24, NSMCE4A, BRIX1, HAUS4, FNBP4, CUL3, EIF4A3, BRD10, RPS24, KIF15, NR2C1, DNHD1, RPL37A, TRA2A, U2AF1, PSME2, H3-3B, LDAH, FDFT1, APPL1, RPLP2,
SGO1, PTGR3, DNA2, ATXN2, WNK1, ETFDH, TMF1, HNRNPU, DYRK4, POLR2E, PPP2R2A, NDUFS3, ZNF473, TIPE1, MIER1, ALG11, ITFG2, RPL35, UBE2N, KIF18B, M6PR, BIRC6, SNW1, SEPTIN2, GPCPD1,
NUDT1, TBL1X, TAS2R31, BRPF1, STARD5, RRM2, QRICH1, SCFD1, CDK1, FBXL14, KNTC1, RCL1, PDHB, FOXJ2, EIF3M, RSKR, RPL32, SND1, RFC3, ZNF587B, DEPDC5, NT5DC2, ABHD6, ARFGAP2, NOP56,
DCAF1, YWHAQ, TAB3, PSMC5, NGDN, ALYREF, CIZ1, ADNP2, VAMP1, PGS1, SLC2A3, STOML2, MRM2, TFDP1, SPCS3, EZH2, ADCY3, HNRNPA2B1, PWP2, RPS3A, RAD18, ZSCAN5A, MED25, NOL12, USP42,
STK25, TCHP, SART3, DDX47, LIG1, CLN6, CCAR1, BTG1, CARS1, MRPS25, RCOR3, SNRPB, CASP3, POMZP3, PPP2R2D, MINDY3, MIGA2, CDKN1B, RAF1, ARFIP2, JAGN1, NUDT4, CNOT9, CCDC136, DDX59,
UNK, NAA16, BRK1, ZNF37A, RPL27A, RHOA, TNFAIP8, PPP1CC, MRRF, DDB2, SPECC1L, LSM6, CHAF1B, MCM8, ODF2, TRMU, SNX5, PI4KA, UBE2F, NIPBL, WDR82, TIGD1, ZBED4, SLC26A6, ZDHHC3,
MRPL51, RBM25, PPP2R3C, ERI1, SECISBP2, PEX5, MAP3K4, RABL6, CCDC77, UBP1, SEC23IP, YARS1, TMEM161B, GART, RBM27, EPC2, LRCH1, SUV39H1, ARID1A, TARS1, PPP1R15B, PCK2, RANBP1, TRMT6, ANP32B,
DBF4, DDX39B, TULP3, SMC6, ZGRF1, NDUFAF5, STYXL1, PER2, OXNAD1, MPHOSPH10, CCNF, SUCLG2, PCGF1, RAB2A, PRMT1, TKT, COG3, FANCD2, RNASEH2B, NUP160, CAB39L, ERCC1, LONRF1, CEP290, WDR5,
RIMS3, PDSS1, KIF2C, SNRPD2, DDX17, PPIA, RPSA, METTL17, NCBP1, PDS5B, CNTRL, PRPSAP1, PTBP1, PSMG1, GTPBP1, TCERG1, VPS36, AREL1, POLI, CCT6B, DCLRE1C, GABPB1, TMEM209, CENPP, GK,
ZNF580, NRF1, SRSF7, OTUD4, ELOVL6, NCOA1, AMIGO3, MIOS, ARFGEF1, ZNF195, MBNL3, PPP6C, SAAL1, SHLD2, MEMO1, ZNF586, ZNF410, AZI2, TRPM7, ZWILCH, TSEN54, ZNF655, MAD2L1BP, LARS1, FUBP1,
SELENOK, HNRNPH3, ZWINT, DUSP28, ATP5MK, RPS8, NSD2, GOT1, DTX2, EMG1, KCTD6, BIRC5, VPS26C, NDUFAF8, FAM156B, TRIM13, ZP3, RBM44, MCMBP, CKS2, DHTKD1, PLK4, SPAG5, METAP1, PANK2,
AP3D1, MRPL39, EBLN2, SUGT1, KIF14, UFSP2, TICRR, ZFC3H1, POR, ZFYVE26, PDE5A, OTUD5, PRPF38B, GLCCI1, RAD21, PBX3, PDE4D, LY6G5B, NXF1, SET, RPS5, NUP205, MAT2A, CELF6, CHD7,
ZBED6, DNAJC30, EXOSC10, PLK1, DHFR, SYCP3, HNRNPF, CPT1B, UQCRC1, RSPH10B, C19orf48P, EIF4G2, RPS19, EXOSC2, STRN4, CLTCL1, GRHL1, SCD, FERRY3, PPP1R12C, EXOSC8, HNRNPL, CSNK2A1, SSBP2, CHCHD3,
LRBA, CFAP44, RPS9, GTF3C5, TRAIP, SAMM50, SKP2, ITGB1BP2, SUCLG1, CPAP, SRSF3, CDCA8, MCM5, NSUN6, SPRED2, NBEA, SMIM19, MKI67, SRRT, VPS13A, AGAP6, TRIM73, SIRAL2, KRAS, CCDC117,
ATG16L1, DNAJB7, UHRF2, NRXN3, TAS2R19, C11orf42, MEIG1, RHNO1, MORC3, GTF2H1, ARIH2, PROZ, ATRIP, FAM27E3, DTL, SAFB, CHD8, DMD, TMEM86B, CIPC, RPS29, SF3B4, BPTF, ASB1, KIF20B,
XRN2, KNSTRN, IL17D, USP7, CCZ1, CENPA, LRRC37A3, KIFC1, NAA35, TRPS1, ZNF432, HPF1, CDC45, USP9X, TSPYL2, NAPA, DAXX, NEDD8, GLT8D1, NDUFAF7, ING3, GGA1, NBPF10, C1orf21, NBPF1,
STAM, UBA1, NAT9, CARF, SRSF1, PPP6R1, TMEM131L, FKBP1A, FUBP3, MRPL38, EHBP1, VRK1, CDC16, MTHFD2, GAK, EIF3B, SOS1, ESPL1, PDHA1, IPO5, MEIS2, CACNB2, TNKS2, TBC1D14, LENG8,
CENPK, EDRF1, EXOG, USP5, TIGD4, DGCR8, GATD1, SMS, BOD1L1, PIF1, WEE1, RCC1, PLRG1, BLM, NEK3, HDAC6, TRNT1, IDH3B, ACAT2, ZNF79, PYCARD, DLST, FAM149B1, IKZF5, ULK4,
CENPF, EMC10, HSPA14, PROSER1, C21orf58, TOP2B, RUNX1, RMI1, ELP1, FANCB, ANKHD1-EIF4EBP3, PTCD3, POU4F1, ZNF501, WDR17, KCNJ13, C3AR1, GJC3, GARIN5A, ZNF521, GPHN, PNPLA4, FOXP1, WDR70, SAE1,
ATP5F1D, IMPDH1

Gene list: efo21
disease: cystoadenocarcinoma (Cell Line Ontology, CLO_0002892)
